# Experimental Diabetes Mellitus

Organism: Mus musculus
Source: Rat Genome Database disease ontology annotations
Evidence codes: EXP inferred from experiment; IAGP association of genotype and phenotype; IDA direct assay; IEP expression pattern; IMP mutant phenotype; ISO sequence orthology

Diabetes mellitus induced experimentally by administration of various diabetogenic agents or by PANCREATECTOMY.

Genes annotated directly (606):
- Aacs: ISO PMID:12034369
- Aanat: ISO PMID:18624957
- Abat: ISO PMID:9846053
- Abcb1a: ISO PMID:17074306; ISO PMID:17664251 | disease progression, ISO PMID:26460146 | treatment, ISO PMID:21685928
- Abcb1b: ISO PMID:17074306; ISO PMID:17664251 | disease progression, ISO PMID:26460146
- Abcb4: ISO PMID:12055592
- Abcc2: ISO PMID:17664251; ISO PMID:19356064; ISO PMID:20487213
- Abcc3: ISO PMID:20487213
- Abcc9: ISO PMID:22257425
- Abcg2 (ATP binding cassette subfamily G member 2 (Junior blood group)): ISO PMID:17915193
- Abcg5: ISO PMID:14618236
- Abcg8: ISO PMID:14618236
- Acaa1a: ISO PMID:17632588
- Acadvl: IEP PMID:25260493
- Ace: ISO PMID:18679036; ISO from CTD PMID:22191573
- Ace2: ISO PMID:18679036
- Ache: ISO PMID:1385785; ISO PMID:19296211; ISO PMID:19303406 | treatment, ISO PMID:19347982
- Acmsd: ISO PMID:19169727 | treatment, ISO PMID:12042425
- Acot1: ISO from CTD PMID:14563825
- Acot2: ISO PMID:17438340
- Acox1: ISO from CTD PMID:14563825
- Acp5: ISO PMID:19699734
- Acsl1: ISO from CTD PMID:9452481
- Acsl3: ISO PMID:21136146
- Acsl6: ISO PMID:16428347
- Ada: IEP PMID:9784839; ISO PMID:19166862
- Adcyap1: ISO PMID:9864055
- Adipoq: IEP PMID:23174569; ISO PMID:16201273
- Adipor2: IDA PMID:18222103; ISO PMID:19220660
- Adk: ISO PMID:12729803
- Adm: ISO PMID:16955796
- Adora1: IMP PMID:19276628; ISO PMID:11593763; ISO PMID:16256246 | treatment, ISO PMID:9597368
- Adora2a: ISO PMID:16256246
- Adra1a: ISO PMID:17054657; ISO from CTD PMID:19133277
- Adrb1: ISO PMID:21054861
- Adrb3: ISO from CTD PMID:17622774; ISO PMID:21054861
- Adsl: ISO PMID:3360219
- Adss1 (adenylosuccinate synthase 1): ISO PMID:3360219
- Ager: IEP PMID:20801062; ISO PMID:16283249 | treatment, IDA PMID:21458563; ISO PMID:22476978; ISO PMID:34018385
- Agt: ISO from CTD PMID:15831366
- Agtr2: ISO PMID:12172324
- Aifm1: ISO from CTD PMID:23499715
- Aire: susceptibility, IAGP PMID:18399912
- Akr1b1 (aldo-keto reductase family 1 member B): ISO PMID:8204669
- Akt1: ISO PMID:18599524; ISO PMID:21330660 | treatment, ISO PMID:29379801
- Alad: IDA PMID:7728901; ISO PMID:19043199 | susceptibility, IEP PMID:10224671 | treatment, ISO PMID:18668330; ISO PMID:21864646; ISO PMID:24947461
- Alas1: ISO PMID:6688350
- Aldob: ISO PMID:2984252
- Angpt1: ISO PMID:15047628; ISO PMID:17294737
- Angpt2 (angiopoietin 2): ISO PMID:15047628
- Angptl3: IEP PMID:15094378
- Anxa1: ISO PMID:11423489
- Anxa2: ISO PMID:11423489
- Aoc1: ISO PMID:1632778
- Aoc3: IEP PMID:12606817; ISO from CTD PMID:14977883; ISO PMID:19635478; 1 more
- Apoa1: treatment, ISO PMID:17488882
- Apob: ISO PMID:17292734
- Apoe: ISO PMID:16947119
- Apom: IEP PMID:16516154
- Aprt: ISO PMID:2451510
- Aqp1: ISO PMID:19596320
- Aqp2: IEP PMID:15705184; ISO PMID:11380083
- Aqp4: ISO PMID:22449442
- Ar: IEP PMID:18543106; ISO PMID:16398356 | treatment, ISO PMID:31838605
- Arg1: ISO PMID:17967788
- Arg2: ISO PMID:12841630
- Aspa: IEP PMID:16707098
- Ass1: ISO PMID:11384198
- Atf3: ISO from CTD PMID:16123366
- Atg7: IEP PMID:24874076 | treatment, ISO PMID:24993523
- Atp2a1: ISO PMID:28483572
- Atp2a2: ISO from CTD PMID:16123366; ISO PMID:20122173; ISO PMID:21300842; 1 more
- Atp2a3: ISO from CTD PMID:16123366; ISO PMID:20122173
- Atp4b: ISO PMID:20237950
- Atp5f1a: ISO PMID:28526935
- Atp5f1b: ISO PMID:28397049
- Atp5pd: ISO PMID:17465459
- Atp5pf: treatment, ISO PMID:28731155
- Avp (arginine vasopressin): IEP PMID:18420743
- Bad: ISO PMID:17870134; ISO PMID:21330660
- Bax: ISO PMID:18991018; ISO from CTD PMID:23090186 | treatment, ISO PMID:23267840
- Bche: ISO PMID:11478742; ISO PMID:12379509; ISO PMID:16187484
- Bckdha: ISO PMID:9460082
- Bckdhb: ISO PMID:9460082
- Bcl2: ISO PMID:15649569; ISO from CTD PMID:16959961; ISO PMID:18991018
- Bcl2l1: ISO from CTD PMID:16959961; ISO PMID:17870134
- Bdh1: ISO PMID:3548709
- Bdkrb1 (bradykinin receptor, beta 1): IMP PMID:20092893; ISO PMID:12489796; ISO PMID:12522068; 1 more
- Bdkrb2: ISO PMID:12489796; ISO PMID:16138314
- Bdnf: treatment, ISO PMID:24857910; ISO PMID:30816461
- Becn1: treatment, ISO PMID:24993523
- Bglap (bone gamma carboxyglutamate protein): ISO PMID:19494718
- Bmal1: ISO PMID:18624957
- Bmpr2: ISO PMID:21521772
- Btc: IMP PMID:19819964; ISO PMID:14988244; ISO PMID:18388935
- Cacng4: ISO PMID:27096430
- Cad: ISO PMID:1476792
- Calca: ISO PMID:17151309; ISO PMID:19152794
- Cald1: ISO PMID:10644879
- Capn10: ISO PMID:22568896
- Carhsp1 (calcium regulated heat stable protein 1): treatment, ISO PMID:19997081
- Casp1 (caspase 1): ISO PMID:18398369
- Casp3: ISO PMID:19094082; ISO from CTD PMID:20654064 | treatment, ISO PMID:28843149
- Casp6: ISO PMID:15662549
- Casp8: IAGP PMID:17563067; ISO PMID:15976052; ISO PMID:19540304 | treatment, ISO PMID:28843149
- Casp9: ISO PMID:15976052
- Casq1 (calsequestrin 1): ISO PMID:11976916
- Casr: ISO PMID:22844268
- Cat: ISO from CTD PMID:12123627; ISO PMID:20376213; ISO PMID:25541261
- Cav1: ISO from CTD PMID:18266981; ISO PMID:25086377
- Cav3: ISO from CTD PMID:18266981
- Cbr1: ISO PMID:18452227
- Cbs: ISO PMID:12198128
- Cck: ISO PMID:15536283
- Cckbr: ISO PMID:15161757
- Ccl2: ISO PMID:17876613; ISO PMID:18976114 | treatment, ISO PMID:16891764
- Ccl20: ISO from CTD PMID:21340626
- Ccn1: IEP PMID:22160564
- Ccn2: ISO PMID:19625611; ISO PMID:19820199 | treatment, ISO PMID:34018385
- Ccna2: ISO PMID:20031167
- Ccnb1 (cyclin B1): ISO PMID:20031167
- Ccnd3: ISO PMID:19276076
- Ccnt1: ISO PMID:20828602
- Ccr5: ISO PMID:21575160
- Cd28: IAGP PMID:11160314
- Cd36: ISO PMID:16838191 | treatment, ISO PMID:23691525
- Cd3e: IDA PMID:16628253
- Cd40lg: ISO PMID:19237211 | treatment, IMP PMID:21831422
- Cd68: ISO from CTD PMID:20388520
- Cd80: IMP PMID:11160314
- Cd86: IMP PMID:8993020
- Cdk9: ISO PMID:20828602
- Cdkn1a: ISO PMID:24828139
- Cel (carboxyl ester lipase): ISO PMID:8446851
- Cfd: ISO PMID:8372111
- Cftr: severity, IAGP PMID:16804061
- Chat: ISO PMID:26282349
- Chrm2: ISO from CTD PMID:18603373
- Clps: ISO PMID:19577003
- Clu: ISO PMID:12763621; ISO PMID:23351716
- Cma1: ISO PMID:15337505
- Cnr1: ISO PMID:18401837
- Comt: ISO PMID:12010186
- Cp: ISO PMID:16947119
- Cps1: ISO PMID:2882780
- Cpt1a: ISO from CTD PMID:16123366
- Cpt1b (carnitine palmitoyltransferase 1b, muscle): ISO from CTD PMID:14563825
- Crh: ISO PMID:9652969
- Crp: IDA PMID:21736794; ISO PMID:21736771
- Crtc2 (CREB regulated transcription coactivator 2): ISO PMID:23595987
- Cs: ISO PMID:12077722; ISO PMID:21088877
- Csf1: ISO PMID:19219684
- Csf1r: ISO PMID:19219684
- Ctsb: ISO PMID:10393385
- Ctsc: ISO PMID:148980
- Ctsl: ISO PMID:14718385
- Cx3cl1: ISO PMID:15153757; ISO from CTD PMID:20388520
- Cx3cr1: ISO PMID:15153757
- Cxcl10: IEP PMID:17372021
- Cxcl12: IMP PMID:17878289; ISO PMID:18201529
- Cyba: ISO from CTD PMID:11812764; ISO PMID:20226688; ISO PMID:23905384
- Cybb: ISO PMID:11157681; ISO PMID:15148062; ISO from CTD PMID:19478208
- Cyp11a1: ISO PMID:20826654
- Cyp11b2: ISO PMID:18582458
- Cyp19a1: ISO PMID:20428845
- Cyp1a1: ISO PMID:10711628; ISO from CTD PMID:22342832
- Cyp26b1: treatment, ISO PMID:26126619
- Cyp27b1: ISO PMID:3295473
- Cyp2b10: EXP from CTD PMID:22342832; ISO PMID:17015271
- Cyp2b9: EXP from CTD PMID:22342832; IEP PMID:11465407
- Cyp2e1: IEP PMID:12700423; ISO PMID:19406192
- Cyp3a11: EXP from CTD PMID:22342832
- Cyp4a10: EXP from CTD PMID:22342832
- Cyp4a14: EXP from CTD PMID:22342832
- Dbh: ISO PMID:16396986
- Dcn: ISO PMID:15713786
- Defb1: ISO PMID:16740310
- Dhodh: ISO PMID:1476792; ISO PMID:1723607
- Dpp4: IMP PMID:19765579
- Drd1: ISO PMID:1386820 | treatment, ISO PMID:20513244
- Drd2: ISO PMID:17174299
- Dusp1 (dual specificity phosphatase 1): ISO PMID:17063547; ISO PMID:17647144
- Ece1: ISO PMID:23600389
- Edn1: IDA PMID:18351623; ISO from CTD PMID:12458661; ISO PMID:18516100 | treatment, ISO PMID:18351623
- Ednra: ISO PMID:20690982
- Eef2: treatment, ISO PMID:7513958
- Egfr: ISO PMID:21330660
- Eln: ISO PMID:18279932
- Eno2: ISO PMID:15780189
- Enpp2: ISO PMID:22864860
- Entpd1: ISO PMID:17119848; ISO PMID:18687327
- Ep300: IEP PMID:18351623; IMP PMID:18351623; ISO PMID:18413674; 1 more | treatment, ISO PMID:22228707
- Epo: ISO PMID:24673486
- Epor: ISO PMID:24673486
- Ercc1: treatment, ISO PMID:22228707
- Ercc4: treatment, ISO PMID:22228707
- Esr1: ISO PMID:15596216; ISO PMID:16734901
- Esrra: ISO from CTD PMID:23090186
- Ets1: ISO PMID:17622743
- Ezh2: ISO PMID:23508046
- F11r: ISO PMID:18506084
- F2: IEP PMID:15990447
- F3: IEP PMID:15990447
- F7: ISO PMID:11474472; ISO PMID:16779662
- Fabp2: treatment, ISO PMID:28085064
- Fabp3: ISO PMID:7744030
- Fabp4: ISO PMID:9059981
- Fads1: ISO PMID:16099631
- Fas: ISO from CTD PMID:16123366; ISO PMID:19820199 | onset, IMP PMID:20004692
- Fasl: ISO PMID:19820199
- Fbn1: ISO PMID:16380460
- Fcgbpl1: ISO PMID:20973890
- Fga: ISO PMID:23086277
- Fgf2 (fibroblast growth factor 2): ISO PMID:10792180; ISO PMID:12663474
- Fgf21: IEP PMID:23262585; ISO PMID:23262585; ISO from CTD PMID:23499715 | treatment, IEP PMID:25359298
- Flt1: IEP PMID:16816123; ISO PMID:16741021
- Fn1: ISO PMID:22937115 | treatment, ISO PMID:22228707
- Foxa2: ISO PMID:19433262
- Foxa3: ISO PMID:11018767
- Foxo3: IEP PMID:17082237; ISO PMID:12683947; ISO PMID:17082237; 1 more
- Foxp3: ISO PMID:18328191 | treatment, ISO PMID:32341701
- Fuca1: IEP PMID:3924473
- Furin: disease progression, ISO PMID:16541018
- G6pc1: ISO PMID:16176150 | treatment, ISO PMID:27366200
- G6pdx: ISO PMID:16718375; ISO PMID:19374864 | treatment, ISO PMID:25116122
- Gabbr1: ISO PMID:2849069
- Gal: IEP PMID:7505518; ISO PMID:11489087 | treatment, ISO PMID:26126619
- Galp: ISO PMID:15256810; ISO PMID:16046316
- Gapdh: treatment, ISO PMID:27655796
- Gata4: ISO PMID:22293779
- Gc: ISO PMID:3838933
- Gcg: treatment, ISO PMID:18996945
- Gch1: IEP PMID:27295516 | treatment, ISO PMID:18061195; ISO PMID:18596126
- Gck: ISO from CTD PMID:16123366
- Gcnt1: ISO PMID:7560067
- Gfpt1: ISO PMID:7589852
- Ggt1: ISO PMID:18291430
- Gh: ISO PMID:19370419; ISO PMID:2931155
- Ghr: IEP PMID:12529387; ISO PMID:7964296
- Ghrh: treatment, ISO PMID:22393012
- Ghrhr: ISO PMID:18285528
- Ghrl: IEP PMID:18657539 | disease progression, ISO PMID:23965296
- Ghsr: ISO PMID:23965296
- Gip (gastric inhibitory polypeptide): ISO PMID:12789546
- Gipr: ISO PMID:12789546
- Gja1: IEP PMID:20130277; ISO PMID:22110070; ISO PMID:22455314 | treatment, ISO PMID:20609064
- Gja5: treatment, ISO PMID:20609064
- Gjb2: ISO PMID:22110070
- Gjb6: ISO PMID:21567444
- Gjd3: ISO PMID:23385797
- Glp1r: ISO PMID:10580413
- Glrx: ISO PMID:17324929
- Glul: ISO PMID:21770802; ISO PMID:25335981 | treatment, ISO PMID:23284834; ISO PMID:23595285; ISO PMID:26677078
- Gmps (guanine monophosphate synthetase): ISO PMID:3043317
- Gnat1: ISO PMID:15939031
- Gnat3: ISO PMID:18824257
- Gnmt: ISO PMID:15347642
- Gpam: ISO from CTD PMID:9452481
- Gpd2: ISO from CTD PMID:16123366
- Gpx1: ISO PMID:15039483; ISO from CTD PMID:16123366; ISO PMID:18387670; 1 more | treatment, ISO PMID:25744399
- Gpx3: ISO PMID:12753302 | treatment, IEP PMID:16651743; ISO PMID:23407453; ISO PMID:32546886
- Grin1: treatment, ISO PMID:23595285
- Grin2b (glutamate receptor, ionotropic, NMDA2B (epsilon 2)): ISO PMID:20056114
- Grk1: ISO PMID:15939031
- Gsk3a: treatment, ISO PMID:8526919
- Gsr: ISO PMID:20187988; ISO from CTD PMID:20620209 | treatment, ISO PMID:25050809
- Gsta4: ISO PMID:14693714
- Guk1: ISO PMID:17465459
- H6pd: ISO PMID:20923496
- Hadh: ISO PMID:7050060
- Hadha: IEP PMID:25260493
- Hbb-b1: treatment, ISO PMID:33274862
- Hbb-bt: ISO PMID:20973890
- Hcn1: ISO PMID:19815055
- Hcn2: ISO PMID:19815055
- Hcn3: ISO PMID:19815055
- Hdac1: ISO PMID:19553350
- Hdac2: ISO PMID:19553350
- Hdac4: ISO PMID:19553350
- Hgf: ISO PMID:16297324
- Hif1a: ISO PMID:15663958
- Hk1: ISO from CTD PMID:16123366
- Hmbs: ISO PMID:6688350
- Hmgb1 (high mobility group box 1): ISO PMID:19959191; ISO PMID:23261684
- Hmgcl: ISO PMID:5667251
- Hmgcr: ISO PMID:15111316
- Hmgcs1: ISO PMID:18452227
- Hmgcs2: ISO PMID:7902069
- Hmox1: ISO PMID:15734859; ISO from CTD PMID:16123366
- Hnf4a: IEP PMID:19179483; ISO PMID:18184923
- Hnrnpa2b1: ISO PMID:18337374
- Hnrnpk (heterogeneous nuclear ribonucleoprotein K): treatment, ISO PMID:16837467
- Hp: ISO PMID:11072799
- Hprt1: ISO PMID:3043317
- Hras: ISO PMID:18514235
- Hsd11b1: ISO from CTD PMID:14697232
- Hsp90aa1: ISO PMID:21104931
- Hspd1: ISO PMID:17280490
- Hspg2: ISO PMID:9068943
- Htr2a: ISO PMID:21521772
- Iapp: ISO from CTD PMID:16123366
- Icam1: IEP PMID:18093596; ISO from CTD PMID:14871415; ISO PMID:18413153 | treatment, ISO PMID:20136425
- Id1: ISO from CTD PMID:16123366
- Ide (insulin degrading enzyme): ISO PMID:29940507
- Ifnar1: ISO PMID:27999109
- Ifng: IEP PMID:18789669; ISO PMID:20213480; ISO from CTD PMID:21340626
- Igf1: IEP PMID:18676006; ISO PMID:19382144; ISO PMID:20555424; 3 more
- Igf1r: IEP PMID:18676006; ISO PMID:20555424
- Igf2: IDA PMID:18724775; IEP PMID:18676006; ISO PMID:10686593; 1 more | treatment, ISO PMID:23364485
- Igf2r: IEP PMID:18676006
- Igfbp1: ISO PMID:7536658
- Igfbp2: ISO PMID:7536658
- Igfbp3: IEP PMID:16180585; ISO PMID:18068478; ISO PMID:7536658 | treatment, ISO PMID:25582342
- Igfbp4: ISO PMID:7536658
- Igfbp5: ISO PMID:7536658
- Ikbkb: ISO PMID:20362663
- Il10: IMP PMID:18779928; ISO PMID:18787467
- Il17a: ISO PMID:21826658
- Il1a: ISO PMID:20555424
- Il1b: ISO from CTD PMID:12123627; ISO PMID:17669395; ISO PMID:23197974
- Il1rn (interleukin 1 receptor antagonist): IDA PMID:8037760; IMP PMID:19545727; ISO PMID:17221214
- Il2: ISO PMID:20213480
- Il2ra: ISO PMID:18503494
- Il4: treatment, ISO PMID:25191525
- Il4ra: IMP PMID:12165974
- Il6: IMP PMID:24582317; ISO PMID:18976114; ISO PMID:19328014; 2 more | treatment, ISO PMID:28085064
- Ins1 (insulin I): EXP from CTD PMID:2975197
- Insig1: IEP PMID:16327801
- Insr: ISO PMID:17855644; ISO PMID:18376071; ISO PMID:18430054; 3 more | disease progression, ISO PMID:1280238 | treatment, ISO PMID:23874448
- Irs1 (insulin receptor substrate 1): ISO from CTD PMID:22138235; ISO PMID:22820932 | treatment, ISO PMID:22983684
- Irs2: ISO PMID:20555424; ISO from CTD PMID:25808216
- Isg15: ISO PMID:20973890
- Itga3: ISO PMID:20525748
- Itgam: ISO PMID:10752954
- Itgb1 (integrin beta 1 (fibronectin receptor beta)): ISO PMID:20187441
- Itgb3: ISO PMID:12606526
- Jak3: ISO PMID:21575160
- Kcna2: ISO PMID:17982915
- Kcna5: ISO PMID:17982915
- Kcne2 (potassium voltage-gated channel, Isk-related subfamily, gene 2): ISO PMID:19267230
- Kcnj11: ISO from CTD PMID:16123366; ISO PMID:23785408
- Kcnma1: ISO PMID:24589593
- Kcnmb1: ISO PMID:24589593
- Kcnn4: ISO PMID:24589593 | ameliorates, ISO PMID:29167619
- Kdm6a: ISO PMID:31266808
- Kdr (kinase insert domain protein receptor): IEP PMID:16816123; ISO PMID:16741021; ISO PMID:22121831
- Khk: ISO PMID:6088170
- Kif1a: ISO PMID:23776493
- Kif5b: ISO PMID:23776493
- Kit: ISO PMID:17235568
- Klk1: ISO PMID:10604522
- Kmt5c: ISO PMID:21357467
- Lcn2: ISO PMID:15623795; ISO PMID:23085980
- Lct: ISO PMID:16021836
- Ldlr: ISO PMID:18054320
- Lep: IMP PMID:19428774; ISO PMID:19491210; ISO from CTD PMID:28242381 | onset, ISO PMID:20695765
- Lepr: ISO from CTD PMID:15093691
- Lgals3: treatment, ISO PMID:21249158
- Lipc: ISO PMID:1868959; ISO PMID:18758746
- Litaf: ISO PMID:21575160
- Lpcat1: ISO PMID:7608134
- Lpin1: ISO PMID:14718385
- Lpl: ISO PMID:18780778 | treatment, ISO PMID:27158912
- Lrp2: ISO PMID:11685557
- Ltbp1: ISO PMID:17574405
- Mafa: treatment, IMP PMID:28487936
- Map2k3 (mitogen-activated protein kinase kinase 3): ISO PMID:11473637
- Map2k6: ISO PMID:11473637
- Map3k5: ISO from CTD PMID:18342293
- Map3k8: IEP PMID:28724746
- Mapk1: ISO PMID:21330660; ISO PMID:22045654
- Mapk3: ISO PMID:21330660
- Mapt: treatment, ISO PMID:28400135
- Mas1: ISO PMID:18679036
- Mbp: ISO PMID:23667870
- Mdm2: ISO PMID:23530877
- Mef2a: ISO PMID:18413674
- Mef2c: ISO PMID:18413674
- Met: ISO PMID:8997394
- Mfge8: ISO from CTD PMID:21505870
- Mfn2 (mitofusin 2): ISO PMID:27998959 | treatment, ISO PMID:28483572
- Mif: IDA PMID:15790730
- Mmp1a: ISO PMID:20082587
- Mmp1b: ISO PMID:20082587
- Mmp2: ISO from CTD PMID:21963884
- Mmp9: IMP PMID:23423566; ISO PMID:17569353; ISO from CTD PMID:21963884 | treatment, ISO PMID:23089644
- Mpo: ISO PMID:18436980; ISO from CTD PMID:20388520
- mt-Co2: ISO from CTD PMID:14563825
- mt-Cytb: ISO PMID:15126286
- mt-Nd1: ISO from CTD PMID:14563825
- Mt1: treatment, ISO PMID:26126619
- Mt2: treatment, ISO PMID:26126619
- Mthfr: ISO PMID:9836532
- Mtor: ISO PMID:28536139
- Mtr: ISO PMID:18936199
- Myc: ISO PMID:18030501
- Nampt: ISO PMID:18410550
- Ncf1: ISO from CTD PMID:14871415
- Ncf2: ISO PMID:14514646; ISO PMID:18061195
- Ndufs2: ISO PMID:20876714
- Ndufs3: ISO PMID:20876714; ISO PMID:22387129
- Nefh: treatment, ISO PMID:12941778
- Nefm: treatment, ISO PMID:12941778
- Neurod1: ISO from CTD PMID:16123366
- Neurog3: IMP PMID:19819964
- Nfe2l2: IMP PMID:22869588; ISO PMID:23331247 | treatment, IDA PMID:24740568
- Nfkb2: ISO PMID:18633731
- Nfkbia (nuclear factor of kappa light polypeptide gene enhancer in B cells inhibitor, alpha): ISO PMID:22483164 | treatment, ISO PMID:20188823
- Ngf: ISO PMID:19149268; ISO PMID:21136036; ISO PMID:26282349 | treatment, IMP PMID:25728260
- Ngfr: ISO PMID:21136036; ISO PMID:26282349
- Nkx6-1: ISO from CTD PMID:16123366
- Nos1: ISO PMID:17347455
- Nos2: ISO from CTD PMID:16380483; ISO PMID:21993016
- Nos3: IEP PMID:21050844; ISO from CTD PMID:11696579; ISO PMID:18287592; 1 more | treatment, IDA PMID:21050844; ISO PMID:28976888
- Nox4: ISO PMID:19686728
- Npc1l1: ISO PMID:17292734
- Nppa: ISO PMID:15789000; ISO PMID:17151304
- Nppb: ISO PMID:17151299
- Npy: ISO PMID:21042571
- Npy1r: ISO PMID:18201831
- Npy2r: ISO PMID:18201831
- Nqo1: ISO from CTD PMID:23458895
- Nr1h3: ISO PMID:21136146
- Nr1h4: ISO PMID:15047603
- Nr1i3: treatment, ISO PMID:20636876
- Nr3c1: ISO PMID:21744335 | treatment, ISO PMID:26883980
- Nrp1: IEP PMID:16816123
- Nt5e: ISO PMID:19723569
- Ntrk1: ISO PMID:21136036; ISO PMID:22044876
- Ntrk2: treatment, ISO PMID:30816461
- Ntrk3: ISO PMID:9541170
- Ogg1: IMP PMID:15677345; ISO PMID:18599524; ISO PMID:18676009
- Ogt: treatment, ISO PMID:15561949
- Oprk1: ISO PMID:16924480
- Oprm1: ISO PMID:16901587
- Osbp: ISO PMID:18230613
- Otc: ISO PMID:9628242
- Oxct1: ISO PMID:3548709
- Parp1: IMP PMID:18657544
- Pax6 (paired box 6): ISO from CTD PMID:16123366
- Pck1 (phosphoenolpyruvate carboxykinase 1, cytosolic): ISO PMID:17651728; ISO from CTD PMID:20363216
- Pcsk1: IDA PMID:17698597; IEP PMID:11730986; ISO PMID:11730986
- Pcsk2: ISO PMID:11730986; ISO from CTD PMID:16123366
- Pcx: EXP from CTD PMID:16123366
- Pde3a: ISO PMID:12793980
- Pde5a: ISO PMID:19542492
- Pdgfb: IEP PMID:14685146; ISO PMID:12606528; ISO PMID:21367419; 2 more
- Pdgfrb: ISO PMID:10802145
- Pdk4 (pyruvate dehydrogenase kinase, isoenzyme 4): ISO from CTD PMID:14563825
- Pdp2: ISO PMID:12765946
- Pdx1: IMP PMID:15561947; ISO PMID:14988244; ISO from CTD PMID:16123366; 3 more
- Pdyn: ISO PMID:16924480
- Pecam1: ISO PMID:21967314
- Pemt: ISO PMID:17116711
- Pfas (phosphoribosylformylglycinamidine synthase (FGAR amidotransferase)): ISO PMID:3043317
- Pfkm: ISO from CTD PMID:14563825
- Pgf: ISO PMID:17917370
- Phka1: ISO PMID:11692172
- Pik3r1: ISO PMID:18430054
- Pklr: ISO PMID:16900249; ISO from CTD PMID:20363216
- Plcb3: ISO PMID:15362504
- Plcg1 (phospholipase C, gamma 1): ISO PMID:17612968
- Pnmt: ISO PMID:16396986
- Polg: IEP PMID:22229649; ISO PMID:22743328
- Polg2: IEP PMID:22229649
- Pon1: IAGP PMID:18358245; ISO PMID:18358245
- Ppara: ISO from CTD PMID:12967931
- Ppard: ISO PMID:18573863
- Pparg (peroxisome proliferator activated receptor gamma): IEP PMID:18806296; ISO from CTD PMID:12967931; ISO PMID:18641696
- Ppargc1a: IEP PMID:22561641; ISO from CTD PMID:14563825; ISO PMID:18270681 | treatment, ISO PMID:19520786; ISO PMID:23272147
- Ppat: ISO PMID:2451505
- Prkaa2: treatment, ISO PMID:32535406
- Prkca: ISO from CTD PMID:12198386
- Prkcb: ISO PMID:17250813
- Prkcd: ISO PMID:11576956; ISO from CTD PMID:12198386
- Prkce: ISO from CTD PMID:12198386
- Prkci: ISO PMID:14691046
- Prkg1: ISO PMID:20186099 | treatment, ISO PMID:15939056
- Prkra: ISO PMID:21897745
- Psmb9: ISO PMID:20968039
- Ptgis: treatment, ISO PMID:8888351
- Ptgs1: ISO PMID:12086957
- Ptgs2: ISO from CTD PMID:14514642; ISO PMID:17720896; ISO PMID:18706904; 1 more
- Ptpn1: IEP PMID:19029027
- Ptprn: severity, IAGP PMID:19513530
- Ptpru: ISO PMID:16539708
- Pygm: ISO PMID:11692172
- Qdpr (quinoid dihydropteridine reductase): ISO PMID:2758679
- Ramp2: ISO PMID:14717924
- Rasgrf1: ISO PMID:19002579
- Rbfox2: IEP PMID:24151077; IEP PMID:27239029
- Reg1: ISO PMID:8574288 | treatment, ISO PMID:8170952
- Reg3b: susceptibility, IMP PMID:21245462
- Rela: ISO PMID:18500427; ISO PMID:18633731; ISO from CTD PMID:22138235
- Ren1: ISO from CTD PMID:18829990
- Rgn: ISO PMID:9062895
- Rhoa: ISO PMID:17589825
- Rpe65: ISO PMID:21862641
- Ryr2: ISO PMID:17027851
- S100a6: ISO from CTD PMID:16123366
- S100b: ISO PMID:14583344; ISO PMID:18708122
- S1pr2: ISO from CTD PMID:22406263
- S1pr4: ISO from CTD PMID:22406263
- S1pr5: ISO from CTD PMID:22406263
- Scap: ISO PMID:20973890
- Scd1: treatment, ISO PMID:32535406
- Scnn1a: ISO PMID:18029369
- Scnn1b: ISO PMID:18029369; ISO PMID:18162719
- Scnn1g: ISO PMID:18029369; ISO PMID:18162719
- Scp2: treatment, ISO PMID:7628371
- Selp: treatment, ISO PMID:18095572
- Serpinc1: treatment, ISO PMID:22309505; ISO PMID:24671746
- Serpine1 (serine (or cysteine) peptidase inhibitor, clade E, member 1): IEP PMID:20630999; ISO from CTD PMID:21757225
- Serpinf1: ISO PMID:19237211
- Sirt1: ISO from CTD PMID:23090186 | treatment, ISO PMID:22179968
- Sis: ISO PMID:12940455
- Slc1a3: treatment, ISO PMID:23595285
- Slc22a1: ISO PMID:14718608
- Slc22a2: ISO PMID:19356064
- Slc28a2: ISO PMID:16014043
- Slc28a3: ISO PMID:16014043
- Slc29a1: ISO PMID:16873415
- Slc2a1: ISO PMID:17935675 | treatment, ISO PMID:8345816
- Slc2a2: ISO from CTD PMID:16123366; ISO PMID:19433262
- Slc2a3: ISO PMID:17935675
- Slc2a4: ISO from CTD PMID:11947963; ISO PMID:19252289
- Slc37a4: ISO PMID:10567346
- Slc38a2: ISO PMID:11798158
- Slc8a1: ISO PMID:10944172
- Slc9a1: ISO from CTD PMID:20003708
- Slc9a3: ISO PMID:16244498; ISO from CTD PMID:20003708
- Smad1 (SMAD family member 1): severity, ISO PMID:16482100
- Smarca4: treatment, ISO PMID:23853776
- Smpd1: ISO PMID:14983401
- Snap25: ISO from CTD PMID:16123366
- Soat2: ISO PMID:15242859
- Socs3: ISO PMID:18356406 | susceptibility, IAGP PMID:17562326
- Sod1: ISO PMID:20924670; ISO from CTD PMID:23090186; ISO PMID:25541261
- Sod2: ISO from CTD PMID:15855331; ISO PMID:19891634
- Sord: ISO PMID:15064821
- Sox2 (SRY (sex determining region Y)-box 2): ISO PMID:23828673
- Spp1: ISO PMID:16528250
- Srebf1: ISO from CTD PMID:10900012; ISO PMID:19048273 | treatment, ISO PMID:32535406
- Sstr1 (somatostatin receptor 1): ISO PMID:7956902
- Sstr2: ISO PMID:7956902
- Sstr3: ISO PMID:7956902
- Sstr5: ISO PMID:7956902
- Star: ISO PMID:20826654
- Stat1: ISO PMID:14678947
- Stat3: IEP PMID:22660795; ISO PMID:18230613
- Stat4: IMP PMID:10553062
- Stat5b (signal transducer and activator of transcription 5B): ISO PMID:17003334
- Stra6: ISO PMID:28734946
- Sts: ISO from CTD PMID:24497646
- Tert: ISO PMID:20031167
- Tgfb1: ISO PMID:15855808; ISO from CTD PMID:17177138
- Tgfb2: ISO PMID:17574405
- Th: ISO PMID:17151307
- Thbs1 (thrombospondin 1): ISO PMID:17640965
- Timm44 (translocase of inner mitochondrial membrane 44): ISO PMID:23255365
- Timp1: ISO PMID:17192464; ISO PMID:17569353; ISO from CTD PMID:21963884
- Timp2: ISO from CTD PMID:21963884
- Timp3 (tissue inhibitor of metalloproteinase 3): IEP PMID:8840279
- Tjp1: ISO PMID:16567508
- Tlr2: IAGP PMID:17707128; ISO PMID:16740310; ISO PMID:24878329
- Tlr4: ISO PMID:16740310; ISO PMID:24878329
- Tnc: ISO PMID:17999372
- Tnf: ISO from CTD PMID:12123627; ISO PMID:20555424; ISO PMID:21481476 | treatment, ISO PMID:19220660; ISO PMID:24374093
- Tnfrsf1a: ISO from CTD PMID:12193562; ISO PMID:21481476
- Tnfrsf1b: ISO PMID:21481476
- Tnfsf10: IAGP PMID:12577054; ISO PMID:18649770; ISO PMID:19572802
- Tomm40: ISO PMID:23255365
- Tomm70a: ISO PMID:23255365
- Tpi1: ISO PMID:17465459
- Trex2: ISO PMID:20973890
- Trf: ISO PMID:17081048
- Trp53: EXP from CTD PMID:21078376; ISO from CTD PMID:23792339; ISO PMID:24828139
- Trp63 (transformation related protein 63): ISO PMID:20041964
- Trpc1 (transient receptor potential cation channel, subfamily C, member 1): ISO PMID:18184923
- Tsc2: ISO PMID:18599524
- Twnk: IEP PMID:22229649; ISO PMID:22743328
- Txn1: ISO PMID:20571744
- Txn2: ISO PMID:15039483; ISO PMID:20571744
- Txnip (thioredoxin interacting protein): ISO PMID:17675577
- Txnrd1: ISO PMID:20571744
- Txnrd2: ISO PMID:20571744
- Uchl5: ISO PMID:23500140
- Uck2: ISO PMID:221781
- Ucp2: ISO from CTD PMID:14563825; ISO PMID:19227473
- Ucp3: ISO PMID:10868941 | susceptibility, ISO PMID:12079841
- Ugt2b1 (UDP glucuronosyltransferase 2 family, polypeptide B1): ISO PMID:20487213
- Umod: ISO PMID:10925066
- Umps (uridine monophosphate synthetase): ISO PMID:1476792; ISO PMID:3907307
- Uprt (uracil phosphoribosyltransferase): ISO PMID:1476792
- Uts2r: ISO PMID:16267137
- Vcam1: IEP PMID:18093596; ISO PMID:18983856
- Vdac1: ISO PMID:19634143
- Vegfa: IEP PMID:16816123; ISO PMID:16741021; ISO PMID:19934008; 1 more
- Vegfb: IEP PMID:16816123
- Vip: IDA PMID:21129425
- Vipr1: IDA PMID:21129425
- Vldlr: ISO PMID:15878964
- Vwf: ISO PMID:17546272
- Wdr35: ISO PMID:20224876
- Xdh: ISO PMID:14532905
- Ywhah: ISO from CTD PMID:18342293

Shown not to apply (2):
- Adipor2 : no association, ISO PMID:17884446
- Nos2 : no association, ISO PMID:9349594

Identifier: DOID:9005643
Synonyms: Alloxan Diabetes; Experimental Diabetes Mellitus; Streptozocin Diabete; streptozocin diabetes; streptozotocin diabetes
Parent terms: is a Animal Disease Models; is a diabetes mellitus
